BTBD8 (Homo sapiens): relations recorded in curated interaction databases

BTBD8 interacts with AP2A1 (BioGRID) [PMID 29262337]; AP2B1 (BioGRID) [PMID 29262337]; AP3D1 (BioGRID) [PMID 29262337]; AP3S1 (IntAct/BioGRID) [PMID 26496610]; ARHGAP21 (IntAct/BioGRID) [PMID 32203420]; ATP6V1A (BioGRID) [PMID 29262337]; B4GALT7 (IntAct/BioGRID) [PMID 26496610]; BAP1 (IntAct/BioGRID) [PMID 26496610]; BAZ2A (BioGRID) [PMID 26496610]; BCLAF1 (BioGRID) [PMID 29262337]; CAMSAP2 (BioGRID) [PMID 34079125]; CFH (BioGRID) [PMID 34943047]; COBLL1 (IntAct/BioGRID) [PMID 26496610]; CUL3 (IntAct/BioGRID) [PMID 21145461, 34878901, 35563538]; DCTN1 (BioGRID) [PMID 29262337, 34079125]; EFR3A (IntAct/BioGRID) [PMID 26496610]; EPS15L1 (IntAct/BioGRID) [PMID 26496610]; H2BC21 (IntAct/BioGRID) [PMID 30021884]; H2BC9 (IntAct/BioGRID) [PMID 30021884]; HSPA8 (IntAct/BioGRID) [PMID 26496610]; IMPACT (IntAct/BioGRID) [PMID 26496610]; KIF2A (BioGRID) [PMID 34079125]; KIRREL1 (BioGRID) [PMID 33961781]; LENG8 (IntAct/BioGRID) [PMID 26496610]; LYSMD2 (IntAct/BioGRID) [PMID 26496610].
BTBD8 interacts with MACF1 (IntAct/BioGRID) [PMID 26496610]; MAPRE3 (BioGRID) [PMID 34079125]; MTREX (IntAct/BioGRID) [PMID 26496610]; NUMB (IntAct/BioGRID) [PMID 26496610]; NUMBL (IntAct/BioGRID) [PMID 26496610, 29262337]; NUP43 (BioGRID) [PMID 37689310]; OBSCN (IntAct/BioGRID) [PMID 26496610]; RBM26 (IntAct/BioGRID) [PMID 26496610]; SNUPN (IntAct) [PMID 16169070]; TAF8 (IntAct/BioGRID) [PMID 26496610]; TAF9 (IntAct/BioGRID) [PMID 26496610]; TRIM36 (BioGRID) [PMID 34079125]; UBE2D3 (IntAct/BioGRID) [PMID 21900206]; VIRMA (BioGRID) [PMID 29507755]; WDR26 (IntAct/BioGRID) [PMID 26496610]; WIPI2 (IntAct/BioGRID) [PMID 20562859]; ZC3H14 (IntAct/BioGRID) [PMID 26496610].